# Hr83 (Hormone receptor 83)

Organism: Drosophila melanogaster
Source: TFLink, small- and large-scale evidence

Targets (50):
Arl1, Art3, ATPsynbeta, brm, CG11076, CG14968, CG42379, CG42380, CG42381, CG8079, CG8353, CG8360, CG8372, CIA30, Daxx, Drip, eIF2Bbeta, ey, fkh, Fum1, gw, Hsp27, kek4, l(3)72Dn, mri,
mRpL41, mRpS10, myo, NC2alpha, NC2alpha-RA, ND-ASHI, Papss, Papss-RD, Pgant1, PIG-M, pigs, PlexA, plexA-RB, PlexB, rno, RpS3A, Sec61alpha, Sgt, tamo, Tmx3, Tob, Ugalt, Zfrp8, Zfrp8-RA, ZnT63C
